SHOC1 (Homo sapiens): relations recorded in MSigDB transcription factor motif sets

SHOC1 has its expression controlled by ARNT; MAX; MYC; SP1; XBP1.